Organism: Homo sapiens
Source: miEAA, miRTarBase mature

microRNAs (47):
- hsa-miR-8085
- hsa-miR-130b-5p
- hsa-miR-6873-3p
- hsa-miR-6510-5p
- hsa-miR-6809-3p
- hsa-miR-296-5p
- hsa-miR-185-5p
- hsa-miR-6774-5p
- hsa-miR-6773-5p
- hsa-miR-6724-5p
- hsa-miR-93-3p
- hsa-miR-1260b
- hsa-miR-7110-3p
- hsa-miR-4644
- hsa-miR-25-5p
- hsa-miR-1260a
- hsa-miR-511-5p
- hsa-miR-658
- hsa-miR-942-5p
- hsa-miR-4306
- hsa-miR-5699-5p
- hsa-miR-6833-3p
- hsa-miR-2681-5p
- hsa-miR-4323
- hsa-miR-5088-3p
- hsa-miR-26b-5p
- hsa-miR-6731-5p
- hsa-miR-4328
- hsa-miR-6830-3p
- hsa-miR-532-3p
- hsa-miR-374a-3p
- hsa-miR-3692-5p
- hsa-miR-3141
- hsa-miR-1225-3p
- hsa-miR-6882-3p
- hsa-miR-101-3p
- hsa-miR-635
- hsa-miR-6875-3p
- hsa-miR-4281
- hsa-miR-4768-5p
- hsa-miR-3175
- hsa-miR-1224-3p
- hsa-miR-582-5p
- hsa-miR-6071
- hsa-miR-6728-3p
- hsa-miR-6817-3p
- hsa-miR-4753-3p

microRNA set: ELAVL3
